HP_HYPERMETROPIA
Homo sapiens, MSigDB 2026.2.Hs, Human Phenotype Ontology

Hypermetropia. An abnormality of refraction characterized by the ability to see objects in the distance clearly, while objects nearby appear blurry. [https://orcid.org/0000-0002-0736-9199]

Exact source: HP:0000540

Members (317):
RAB11B, CLDN16, PIGU, TMEM98, MED13L, LTBP3, ATP6AP1, NFIX, UFC1, EP300, OTX2, RERE, NR2F1, CNNM4, EMC1, CTNNB1, FEM1B, SON, DYRK1A, SATB1, GNB3, AHR, ERMARD, RNU4-2, DPF2,
TUBB4B, KMT2C, GTF2I, HRAS, MFRP, PRPH2, FAM177A1, GABRD, WDR35, MED12, STX1A, PIGO, EPRS1, NCF1, CASZ1, DNAJC30, PBX1, BLTP1, BEST1, ATXN7L3, PDE4D, PIEZO2, MAP2K1, HNRNPK, RD3,
ATF6, PIGV, ERCC8, CNGA3, CLP1, THAP11, B4GALT7, IFT122, SLC39A8, CAPRIN1, TGM5, YY1, H4C5, IFT172, ELN, PHIP, PDE6C, ALDH1A3, LTBP2, HSPG2, GUCY2D, NMNAT1, ZMYM2, SIX6, MED25,
NADK2, RAD50, TBC1D23, SNORD116-1, SRRM2, MADD, FAM111A, SLC6A8, TAOK1, PACS2, GTF2IRD1, MMP23B, POLR3A, KAT5, RAI1, PIGY, ADGRL1, FBXO22, FGF3, ERCC6, CENPT, RRAS2, CTCF, PRDM16, GJA5,
FDXR, SNRPN, CLIP2, PGAP3, HERC2, PGAP2, FZD5, CHAMP1, PAN2, LIMK1, CACNA1G, FGD1, PGM2L1, IFT140, HUWE1, SATB2, PRSS56, TMEM270, LUZP1, PRKCZ, MAN2B1, SYT1, CNOT3, APC2, TASP1,
WDR19, NRL, BLOC1S3, PIGL, DNAJC21, MED12L, BCL11B, EIF4H, RPGRIP1, COL3A1, SGSM3, EHMT1, PAX2, IFT52, IARS2, PIGT, RDH12, CHD3, ZC4H2, NOG, OPN1MW, FKTN, KCNJ13, CHMP1A, UBAP2L,
PRPS1, UQCC3, MAGEL2, KCNAB2, FKBP6, LRMDA, HDAC8, LRAT, RPE65, TCTN2, CRX, ZFX, TM2D3, KIFBP, SKI, SNORD115-1, SETBP1, BICRA, OGT, PWRN1, SOX2, GDF6, BUD23, PDE6H, KANSL1,
MAU2, GJA1, RAX, PCNT, SHOC2, YME1L1, OPN1LW, SMAD4, USP9X, TCEAL1, ITPR1, TOMM7, RFC2, SYNE1, PUF60, TRA2B, USP45, TRPV4, GATAD2B, PWAR1, NEK1, KAT8, KICS2, RS1, PPP2R5C,
NAV3, AHDC1, PIGG, LCA5, ATP6V1A, AIPL1, KMT2B, HNRNPR, CAMSAP1, SPATA7, IMPDH1, METTL27, MARK3, ALMS1, NSD1, FLCN, PDGFRB, TULP1, SLC6A6, GNAT2, ACBD6, BRAF, HYAL2, B3GAT3, RNU5B-1,
PQBP1, CHST3, RMRP, KDM5C, NOTCH3, CSTA, KRT14, PLOD1, RAP1B, KIAA0753, CNGB3, MYT1L, ADNP, TAF4, CRELD1, KDM6B, PRR12, SIN3A, RPL10, SOBP, MSL2, RORA, CLCN3, PPP1R12A, RPGR,
MKRN3, MED16, TNPO2, PIK3R1, GTF2IRD2, PIGW, ROBO1, ADAMTSL2, SLC25A24, HIVEP2, CRB1, PCYT1A, PPFIA3, ARV1, GJA8, KIDINS220, CREBBP, WDR26, COL11A2, VPS37D, KIF11, MSX2, DDX6, KRT5, TBL2,
CLDN11, CABP4, FOXL2, SPEN, CCDC47, FBN1, IQCB1, LAMA1, SRCAP, CEP290, POMT2, MBD5, NPAP1, ASXL3, PDPN, MAN1B1, IQSEC2, WSB2, PPM1D, POGZ, SPOUT1, BAZ1B, GNB2, MAP2K2, COL4A1,
UBE4B, OTUD5, KRAS, CSGALNACT1, ZNF148, FBXO11, MAG, LRRC7, KERA, IFT43, NBAS, WAC, MARK2, ASH1L, LAS1L, ARID2, LMBRD2
